Organism: Macaca mulatta
Source: Gene Ontology annotations
Aspect: biological process
Evidence codes: IEA electronic annotation

Genes annotated directly (1):
- ADARB2 (adenosine deaminase RNA specific B2 (inactive)): involved in, IEA

GO term: negative regulation of mRNA modification
Any process that decreases the rate, frequency, or extent of the covalent alteration of one or more nucleotides within an mRNA molecule to produce an mRNA molecule with a sequence that differs from that coded genetically.
Identifier: GO:0090367
Parent terms: is a regulation of mRNA modification; is a negative regulation of mRNA metabolic process
Regulates: negatively regulates mRNA modification
